Relations of Homo sapiens MRPS6 in curated interaction databases, through Pathway Commons

MRPS6 interacts with AARS2 (BioGRID) [PMID 34079125]; ABT1 (BioGRID) [PMID 33961781]; ACAD9 (BioGRID) [PMID 32877691]; ALYREF (IntAct/BioGRID) [PMID 30833792]; APOBEC3D (BioGRID) [PMID 33961781]; APP (BioGRID) [PMID 21832049]; ATAD3A (IntAct) [PMID 22453275]; AUH (BioGRID) [PMID 32877691]; AURKAIP1 (IntAct/BioGRID) [PMID 29568061, 32737313]; BAP1 (BioGRID) [PMID 35446349]; BSG (BioGRID) [PMID 34709727]; BTF3 (BioGRID) [PMID 33644029]; C1QBP (BioGRID) [PMID 32877691]; C8orf82 (BioGRID) [PMID 32877691]; CCDC90B (BioGRID) [PMID 32877691]; CDC14B (BioGRID) [PMID 27432908]; CELF1 (BioGRID) [PMID 29395067]; CEP126 (IntAct/BioGRID/HPRD) [PMID 16169070]; CFAP418 (IntAct) [PMID 36233334]; CHCHD1 (IntAct/BioGRID) [PMID 32737313, 32877691]; CLPP (BioGRID) [PMID 31056398, 32628020]; CORO6 (BioGRID) [PMID 33961781]; COX15 (BioGRID) [PMID 32877691]; CRYZ (BioGRID) [PMID 32877691]; CS (BioGRID) [PMID 32877691].
MRPS6 interacts with CUL3 (BioGRID) [PMID 35563538]; DAP3 (IntAct/BioGRID) [PMID 32737313, 33961781]; DBT (BioGRID) [PMID 33961781]; DDX28 (BioGRID) [PMID 32877691]; DDX55 (BioGRID) [PMID 33961781]; DHX30 (BioGRID) [PMID 32877691]; DNAJC19 (BioGRID) [PMID 33957083]; DNAJC21 (BioGRID) [PMID 33961781]; DYNC1I2 (BioGRID) [PMID 28718761]; ELAVL1 (BioGRID) [PMID 29395067]; ERAL1 (BioGRID) [PMID 33961781]; ESR1 (IntAct) [PMID 21182203]; EXD2 (BioGRID) [PMID 32877691]; FASTKD2 (BioGRID) [PMID 32877691]; FASTKD3 (BioGRID) [PMID 32877691]; FASTKD5 (BioGRID) [PMID 32877691]; FBL (IntAct/BioGRID) [PMID 29568061]; FGFR1 (IntAct/BioGRID) [PMID 31980649]; FN1 (IntAct) [PMID 19738201]; FOXA1 (BioGRID) [PMID 30572598]; FZR1 (BioGRID) [PMID 33306668]; GADD45GIP1 (IntAct) [PMID 32737313]; GATD3 (BioGRID) [PMID 32877691]; GFM1 (IntAct/BioGRID) [PMID 32737313, 32877691]; GFM2 (BioGRID) [PMID 32877691].
MRPS6 interacts with GRSF1 (BioGRID) [PMID 29395067, 32877691]; HINT2 (BioGRID) [PMID 32877691]; HSCB (BioGRID) [PMID 33957083]; HSPBAP1 (IntAct/BioGRID) [PMID 24981860]; HSPD1 (IntAct/BioGRID) [PMID 29568061]; HTRA3 (IntAct) [PMID 29477555]; IGF2BP1 (BioGRID) [PMID 35271311]; IMMP2L (IntAct/BioGRID) [PMID 31617661]; KLF12 (IntAct/BioGRID) [PMID 35140242]; KLF15 (IntAct/BioGRID) [PMID 35140242]; LARP7 (BioGRID) [PMID 26725010]; LIN28A (IntAct) [PMID 34816099]; LMTK3 (IntAct/BioGRID) [PMID 35384245]; LNX1 (IntAct/BioGRID) [PMID 32296183]; LONP1 (BioGRID) [PMID 32877691]; LRIF1 (BioGRID/HPRD) [PMID 16169070]; LRPPRC (BioGRID) [PMID 32877691]; LRRK2 (IntAct) [PMID 31046837]; LTK (IntAct/BioGRID) [PMID 35384245]; MAFB (BioGRID) [PMID 31822558]; MAP4K3 (BioGRID) [PMID 32640226]; MAPT (IntAct) [PMID 35063084]; MAST1 (IntAct/BioGRID) [PMID 32707033]; MCAT (BioGRID) [PMID 33961781]; MCU (BioGRID) [PMID 32877691].
MRPS6 interacts with MCUB (BioGRID) [PMID 32877691]; MCUR1 (BioGRID) [PMID 32877691]; MDH2 (BioGRID) [PMID 32877691]; MEPCE (BioGRID) [PMID 29845934]; METTL15 (BioGRID) [PMID 32877691]; METTL17 (BioGRID) [PMID 32877691, 33961781]; METTL2B (BioGRID) [PMID 33961781]; MEX3B (BioGRID) [PMID 29395067]; MGST3 (IntAct) [PMID 29568061]; MKRN3 (IntAct/BioGRID) [PMID 25416956]; MRM1 (BioGRID) [PMID 29568061]; MRPL10 (IntAct) [PMID 32737313]; MRPL11 (IntAct/BioGRID) [PMID 32737313, 32877691]; MRPL12 (IntAct) [PMID 32737313]; MRPL13 (IntAct) [PMID 32737313]; MRPL14 (IntAct) [PMID 32737313]; MRPL15 (IntAct) [PMID 32737313]; MRPL16 (IntAct) [PMID 32737313]; MRPL17 (IntAct) [PMID 32737313]; MRPL19 (IntAct) [PMID 32737313]; MRPL2 (IntAct) [PMID 32737313]; MRPL20 (IntAct) [PMID 32737313]; MRPL21 (IntAct) [PMID 32737313]; MRPL23 (IntAct) [PMID 32737313]; MRPL24 (IntAct) [PMID 32737313].
MRPS6 interacts with MRPL27 (IntAct) [PMID 32737313]; MRPL28 (IntAct) [PMID 32737313]; MRPL3 (IntAct) [PMID 32737313]; MRPL30 (IntAct) [PMID 32737313]; MRPL32 (IntAct) [PMID 32737313]; MRPL33 (IntAct) [PMID 32737313]; MRPL34 (IntAct) [PMID 32737313]; MRPL35 (IntAct) [PMID 32737313]; MRPL36 (IntAct) [PMID 32737313]; MRPL37 (IntAct) [PMID 32737313]; MRPL38 (IntAct) [PMID 32737313]; MRPL39 (IntAct) [PMID 32737313]; MRPL4 (IntAct) [PMID 32737313]; MRPL40 (IntAct) [PMID 32737313]; MRPL41 (IntAct) [PMID 32737313]; MRPL42 (IntAct) [PMID 32737313]; MRPL43 (IntAct) [PMID 32737313]; MRPL44 (IntAct) [PMID 32737313]; MRPL45 (IntAct) [PMID 32737313]; MRPL46 (IntAct) [PMID 32737313]; MRPL47 (IntAct) [PMID 32737313]; MRPL48 (IntAct) [PMID 32737313]; MRPL49 (IntAct) [PMID 32737313]; MRPL50 (IntAct/BioGRID) [PMID 26496610, 32737313]; MRPL51 (IntAct) [PMID 32737313].
MRPS6 interacts with MRPL53 (IntAct) [PMID 32737313]; MRPL54 (IntAct) [PMID 32737313]; MRPL55 (IntAct) [PMID 32737313]; MRPL57 (IntAct) [PMID 32737313]; MRPL58 (IntAct/BioGRID) [PMID 20186120, 32737313, 32877691]; MRPL9 (IntAct) [PMID 32737313]; MRPS10 (IntAct/BioGRID) [PMID 32737313, 33961781]; MRPS11 (IntAct/BioGRID) [PMID 32737313, 33961781]; MRPS12 (IntAct/BioGRID) [PMID 32737313, 32877691]; MRPS14 (IntAct/BioGRID) [PMID 32737313, 33961781]; MRPS15 (IntAct/BioGRID) [PMID 28514442, 32737313, 33961781]; MRPS16 (IntAct/BioGRID) [PMID 32737313, 33961781]; MRPS17 (IntAct/BioGRID) [PMID 32737313, 33961781]; MRPS18A (IntAct) [PMID 32737313]; MRPS18B (IntAct/BioGRID) [PMID 26344197, 32737313, 33961781]; MRPS18C (IntAct/BioGRID) [PMID 26344197, 32737313, 33961781]; MRPS2 (IntAct/BioGRID) [PMID 32737313, 33961781]; MRPS21 (IntAct/BioGRID) [PMID 32737313, 33961781]; MRPS22 (IntAct/BioGRID) [PMID 32737313, 33961781]; MRPS23 (IntAct/BioGRID) [PMID 32737313, 33961781]; MRPS24 (IntAct/BioGRID) [PMID 32737313, 33961781]; MRPS25 (IntAct/BioGRID) [PMID 32737313, 33961781]; MRPS26 (IntAct/BioGRID) [PMID 32737313, 32877691, 33961781]; MRPS27 (IntAct/BioGRID) [PMID 32737313, 33961781]; MRPS28 (IntAct) [PMID 32737313].
MRPS6 interacts with MRPS30 (IntAct) [PMID 32737313]; MRPS31 (IntAct/BioGRID) [PMID 26186194, 32737313, 33961781]; MRPS33 (IntAct/BioGRID) [PMID 32737313, 33961781]; MRPS34 (IntAct/BioGRID) [PMID 28514442, 32737313, 33961781]; MRPS35 (IntAct/BioGRID) [PMID 32737313, 33961781]; MRPS5 (IntAct/BioGRID) [PMID 32737313, 33961781]; MRPS7 (IntAct/BioGRID) [PMID 32737313, 33961781]; MRPS9 (IntAct/BioGRID) [PMID 32737313, 33961781]; MRRF (BioGRID) [PMID 32877691]; MTERF3 (BioGRID) [PMID 32877691]; MTFMT (BioGRID) [PMID 32877691]; MTG1 (BioGRID) [PMID 32877691]; MTG2 (BioGRID) [PMID 32877691]; MTIF2 (BioGRID) [PMID 32877691]; MTIF3 (BioGRID) [PMID 32877691]; MTNAP1 (BioGRID) [PMID 32877691]; MTRES1 (BioGRID) [PMID 32877691]; MTRF1 (BioGRID) [PMID 32877691]; MTRF1L (BioGRID) [PMID 32877691]; MTRFR (BioGRID) [PMID 32877691]; MYC (BioGRID) [PMID 35013218]; MYCN (BioGRID) [PMID 35013218]; NANOG (BioGRID) [PMID 26687479]; NDUFA9 (BioGRID) [PMID 33961781]; NGRN (BioGRID) [PMID 32877691].
MRPS6 interacts with NOA1 (BioGRID) [PMID 33961781]; OTC (BioGRID) [PMID 32877691]; PDHA1 (BioGRID) [PMID 34079125]; PDK1 (IntAct/BioGRID) [PMID 29568061]; PLEKHA4 (BioGRID) [PMID 31091453]; PMPCA (BioGRID) [PMID 32877691]; PMPCB (BioGRID) [PMID 32877691]; PRKCB (IntAct/BioGRID) [PMID 31980649]; PSME1 (BioGRID) [PMID 33961781]; PTCD3 (IntAct/BioGRID) [PMID 32737313, 33961781]; PTPN11 (IntAct) [PMID 35384245]; RBM3 (BioGRID) [PMID 26472337]; RC3H1 (BioGRID) [PMID 30209976]; RC3H2 (BioGRID) [PMID 30209976]; RECQL4 (BioGRID) [PMID 29229926]; RHOG (BioGRID) [PMID 31871319]; RIF1 (IntAct) [PMID 16169070]; RIPK1 (IntAct/BioGRID) [PMID 31980649]; RMND1 (BioGRID) [PMID 32877691]; RNF181 (IntAct/BioGRID) [PMID 21988832]; RPL10 (BioGRID) [PMID 33961781]; RPS6 (IntAct/BioGRID) [PMID 29568061]; RPUSD3 (BioGRID) [PMID 32877691]; RPUSD4 (BioGRID) [PMID 32877691]; SLIRP (BioGRID) [PMID 32877691].
MRPS6 interacts with SMARCB1 (IntAct) [PMID 30108113]; SMURF1 (BioGRID) [PMID 34662580]; SNRNP70 (BioGRID) [PMID 29802200]; SREBF2 (IntAct/BioGRID) [PMID 21988832]; SRPK2 (IntAct/BioGRID) [PMID 23602568]; SRRM2 (BioGRID) [PMID 16159877]; SSBP1 (BioGRID) [PMID 32877691]; STAT5A (BioGRID) [PMID 21988832]; STAT5B (IntAct/BioGRID) [PMID 32296183, 33961781]; SUPV3L1 (BioGRID) [PMID 33961781]; SURF1 (BioGRID) [PMID 32877691]; TACO1 (BioGRID) [PMID 32877691]; TBRG4 (BioGRID) [PMID 32877691]; TCF7L2 (IntAct/BioGRID) [PMID 30833792]; TEFM (BioGRID) [PMID 32877691]; TFAM (BioGRID) [PMID 32877691]; TIMM29 (BioGRID) [PMID 32877691]; TMEM70 (BioGRID) [PMID 32877691]; TRA2A (IntAct/BioGRID) [PMID 26186194, 28514442, 33961781]; TRAP1 (BioGRID) [PMID 34079125]; TRIM25 (BioGRID) [PMID 29117863]; TRIP12 (BioGRID) [PMID 33961781]; TRMT61B (IntAct/BioGRID) [PMID 29568061]; TRUB2 (BioGRID) [PMID 32877691]; TSFM (BioGRID) [PMID 32877691].
MRPS6 interacts with TUFM (BioGRID) [PMID 32877691]; VWA8 (BioGRID) [PMID 32877691]; ZC3H3 (BioGRID) [PMID 33961781]; ZRANB1 (BioGRID) [PMID 33853758, 35944360].
MRPS6 is in a complex with AURKAIP1 (IntAct) [PMID 14681455, 25838379, 26789594, 27023846]; CHCHD1 (IntAct) [PMID 14681455, 25838379, 26789594, 27023846]; DAP3 (IntAct/CORUM) [PMID 14681386, 14681455, 25838379, 26789594, 27023846]; KGD4 (CORUM) [PMID 14681386]; LACTB (CORUM) [PMID 14681386]; MRPL1 (CORUM) [PMID 14681386]; MRPL10 (CORUM) [PMID 14681386]; MRPL11 (CORUM) [PMID 14681386]; MRPL12 (CORUM) [PMID 14681386]; MRPL13 (CORUM) [PMID 14681386]; MRPL14 (CORUM) [PMID 14681386]; MRPL15 (CORUM) [PMID 14681386]; MRPL16 (CORUM) [PMID 14681386]; MRPL17 (CORUM) [PMID 14681386]; MRPL18 (CORUM) [PMID 14681386]; MRPL19 (CORUM) [PMID 14681386]; MRPL2 (CORUM) [PMID 14681386]; MRPL20 (CORUM) [PMID 14681386]; MRPL21 (CORUM) [PMID 14681386]; MRPL22 (CORUM) [PMID 14681386]; MRPL23 (CORUM) [PMID 14681386]; MRPL24 (CORUM) [PMID 14681386]; MRPL27 (CORUM) [PMID 14681386]; MRPL28 (CORUM) [PMID 14681386]; MRPL3 (CORUM) [PMID 14681386].
MRPS6 is in a complex with MRPL30 (CORUM) [PMID 14681386]; MRPL32 (CORUM) [PMID 14681386]; MRPL33 (CORUM) [PMID 14681386]; MRPL34 (CORUM) [PMID 14681386]; MRPL35 (CORUM) [PMID 14681386]; MRPL36 (CORUM) [PMID 14681386]; MRPL37 (CORUM) [PMID 14681386]; MRPL38 (CORUM) [PMID 14681386]; MRPL39 (CORUM) [PMID 14681386]; MRPL4 (CORUM) [PMID 14681386]; MRPL40 (CORUM) [PMID 14681386]; MRPL41 (CORUM) [PMID 14681386]; MRPL42 (CORUM) [PMID 14681386]; MRPL43 (CORUM) [PMID 14681386]; MRPL44 (CORUM) [PMID 14681386]; MRPL45 (CORUM) [PMID 14681386]; MRPL46 (CORUM) [PMID 14681386]; MRPL47 (CORUM) [PMID 14681386]; MRPL48 (CORUM) [PMID 14681386]; MRPL49 (CORUM) [PMID 14681386]; MRPL50 (CORUM) [PMID 14681386]; MRPL51 (CORUM) [PMID 14681386]; MRPL52 (CORUM) [PMID 14681386]; MRPL53 (CORUM) [PMID 14681386]; MRPL54 (CORUM) [PMID 14681386].
MRPS6 is in a complex with MRPL55 (CORUM) [PMID 14681386]; MRPL9 (CORUM) [PMID 14681386]; MRPS10 (IntAct/CORUM) [PMID 14681386, 14681455, 25838379, 26789594, 27023846]; MRPS11 (IntAct/CORUM) [PMID 14681386, 14681455, 25838379, 26789594, 27023846]; MRPS12 (IntAct/CORUM) [PMID 14681386, 14681455, 25838379, 26789594, 27023846]; MRPS14 (IntAct/CORUM) [PMID 14681386, 14681455, 25838379, 26789594, 27023846]; MRPS15 (IntAct/CORUM) [PMID 14681386, 14681455, 25838379, 26789594, 27023846]; MRPS16 (IntAct/CORUM) [PMID 14681386, 14681455, 25838379, 26789594, 27023846]; MRPS17 (IntAct/CORUM) [PMID 14681386, 14681455, 25838379, 26789594, 27023846]; MRPS18A (CORUM) [PMID 14681386]; MRPS18B (IntAct/CORUM) [PMID 14681386, 14681455, 25838379, 26789594, 27023846]; MRPS18C (IntAct/CORUM) [PMID 14681386, 14681455, 25838379, 26789594, 27023846]; MRPS2 (IntAct/CORUM) [PMID 14681386, 14681455, 25838379, 26789594, 27023846]; MRPS21 (IntAct/CORUM) [PMID 14681386, 14681455, 25838379, 26789594, 27023846]; MRPS22 (IntAct/CORUM) [PMID 14681386, 14681455, 25838379, 26789594, 27023846]; MRPS23 (IntAct/CORUM) [PMID 14681386, 14681455, 25838379, 26789594, 27023846]; MRPS24 (IntAct/CORUM) [PMID 14681386, 14681455, 25838379, 26789594, 27023846]; MRPS25 (IntAct/CORUM) [PMID 14681386, 14681455, 25838379, 26789594, 27023846]; MRPS26 (IntAct/CORUM) [PMID 14681386, 14681455, 25838379, 26789594, 27023846]; MRPS27 (IntAct/CORUM) [PMID 14681386, 14681455, 25838379, 26789594, 27023846]; MRPS28 (IntAct/CORUM) [PMID 14681386, 14681455, 25838379, 26789594, 27023846]; MRPS30 (CORUM) [PMID 14681386]; MRPS31 (IntAct/CORUM) [PMID 14681386, 14681455, 25838379, 26789594, 27023846]; MRPS33 (IntAct/CORUM) [PMID 14681386, 14681455, 25838379, 26789594, 27023846]; MRPS34 (IntAct/CORUM) [PMID 14681386, 14681455, 25838379, 26789594, 27023846].
MRPS6 is in a complex with MRPS35 (IntAct/CORUM) [PMID 14681386, 14681455, 25838379, 26789594, 27023846]; MRPS5 (IntAct/CORUM) [PMID 14681386, 14681455, 25838379, 26789594, 27023846]; MRPS7 (IntAct/CORUM) [PMID 14681386, 14681455, 25838379, 26789594, 27023846]; MRPS9 (IntAct/CORUM) [PMID 14681386, 14681455, 25838379, 26789594, 27023846]; PTCD3 (IntAct) [PMID 14681455, 25838379, 26789594, 27023846].